OR5M10 (Homo sapiens): relations recorded in curated interaction databases

OR5M10 interacts with RNF123 (BioGRID) [PMID 29676528].